beta-tubulin binding
Macaca mulatta, Gene Ontology annotations

Binding to the microtubule constituent protein beta-tubulin.

Identifier: GO:0048487
Synonyms: beta tubulin binding
Parent terms: is a tubulin binding
Aspect: molecular function
Evidence codes: IBA biological aspect of ancestor; IEA electronic annotation

Genes annotated directly (4):
- DNAI7 (dynein axonemal intermediate chain 7): enables, IBA
- EMD (emerin): enables, IBA; IEA
- IFT74 (intraflagellar transport 74): enables, IEA; IBA
- TBCD (tubulin folding cofactor D): enables, IBA; IEA

Genes annotated directly: enables, IEA (28):
- EML4 (EMAP like 4)
- GABARAP (GABA type A receptor-associated protein)
- TAOK1 (TAO kinase 1)
- GJB6 (gap junction protein beta 6)
- CIMAP3 (ciliary microtubule associated protein 3)
- MAP1S (microtubule associated protein 1S)
- TBCA (tubulin folding cofactor A)
- HDAC6 (histone deacetylase 6)
- BCAS3 (BCAS3 microtubule associated cell migration factor)
- SYT11 (synaptotagmin 11)
- HTT (huntingtin)
- UXT (ubiquitously expressed prefoldin like chaperone)
- PEX14 (peroxisomal biogenesis factor 14)
- LOC712612 (tubulin-specific chaperone A)
- PACRG (parkin coregulated)
- NDEL1 (nudE neurodevelopment protein 1 like 1)
- SPAST (spastin)
- BBS4 (Bardet-Biedl syndrome 4)
- PDCD5 (programmed cell death 5)
- RACGAP1 (Rac GTPase activating protein 1)
- GJA1 (gap junction protein alpha 1)
- TTLL7 (tubulin tyrosine ligase like 7)
- CCT5 (chaperonin containing TCP1 subunit 5)
- RANBP10 (RAN binding protein 10)
- LRPPRC (leucine rich pentatricopeptide repeat containing)
- SMC3 (structural maintenance of chromosomes 3)
- APPL1 (adaptor protein, phosphotyrosine interacting with PH domain and leucine zipper 1)
- DLEC1 (DLEC1 cilia and flagella associated protein)
